# ZNF469 (zinc finger protein 469)

Organism: Homo sapiens
Source: ChEA3, GTEx co-expression library
Content: the 300 genes whose expression follows the factor's most closely across GTEx samples

Co-expressed genes (300):
COL1A2, FAP, SEPTIN11, COL1A1, DSEL, MIR199A2, MME, PAPPA, HIF1A-AS1, ADAM12, CDH11, GPX8, WNT5A, LINC02454, CTHRC1, INSYN2B, COL5A2, TRAM2, LINC01111, COL6A3, LINC00601, GPR176, CCN4, TWIST2, PCDHGA12,
RCN1, CLEC11A, CCBE1, LOXL2, LOX, PCDHGA11, LINC00595, KDELR3, RCN3, HTR7P1, LINC01204, GREM1, IKBIP, FKBP10, NT5E, LINC00619, FJX1, PTX3, POGLUT2, ADAMTS2, TMEM119, RECK, CALU, LINC00941, STEAP1B,
DIRC1, LINC01117, ULBP3, KCNK2, EIF2AK4, LINC01119, OR7E12P, GRIN2D, OLFML3, COL12A1, DKK1, GTF2H3, FBN1, HAS2, PCDHGB4, IGF2BP3, NAV3, LINC02015, MIR137HG, RPSAP52, DNM3OS, COL11A1, PSG5, FN1, MYOSLID,
SWINGN, FKBP14, EMC1, STEAP1, PXDN, HS3ST3A1, LINC01426, OR1J4, GAS6-DT, ALDH1L2, PLOD2, CCDC80, ADAMTS12, LINC01085, VGLL3, ABL2, ADAM9, CEMIP, LRP12, CD109, YIPF5, C6orf120, HIF1A, LINC03124, HMGA2,
TMCC1-DT, PSG1, BRIX1, ZNHIT6, PCOLCE, PCDH18, PCDHGA4, COL3A1, FBN2, COL5A1, FAM66B, LINC00525, LINC00517, PHAX, PCDHGA10, PRR16, PRKD1, ADAMTS6, LINC00968, SSB, PLOD1, SERPINE2, TRAM1, ZMAT3, LGALS1,
IGF2BP2, FZD2, LINC01638, SLC35B2, THBS1, GOPC, MRC2, MGAT2, RFX8, PCNX4, ZBTB12, CHST2, AZI2, TNPO1-DT, MIR4527HG, LNCTAM34A, SRGAP1, CNTN3, OR1J2, HOXC8, OPN3, PDGFRA, FGF5, LINC00607, MIR221,
TRIM44, XPOT, ITGBL1, ZFP69B, FRMD6, THY1, FGF2, ERCC2, TPM4, HTRA1, GNPNAT1, ARSJ, SNAI2, DOCK7, ZNF281, ULBP1, EDA2R, P3H4, GARS1, XYLT1, MAN2A1, C8orf48, TWIST1, SNX6, KLHL9,
GDF6, ANXA5, GCNT1, GCC2-AS1, NCBP2, SP2-AS1, B3GALT6, FKTN, LINC01775, MPP4, PCDHGB2, TSSC2, CHAMP1, WASHC5, COL10A1, CNIH1, CYTOR, CDK15, CLMAT3, SERPINE1, SPRY4-AS1, LMO7-AS1, EXT2, GNAS-AS1, CDH4,
CLMP, RAI14, BMPER, SKP2, MFAP2, RPL7L1, NECTIN3, POMK, AGAP2-AS1, CUL4B, IFNE, FSCN1, SLC9D1, TCEAL8, MBTPS2, COPA, HSPA13, SPIN2A, P3H1, LAYN, FSTL1, KIF26B, CDK2AP1, LOXL3, RIMOC1,
KIRREL1, CMKLR2, PCDHGA7, RHOBTB3, SLC35B4, PLXNA1, SLC38A6, MSANTD3, ARHGAP22, SAR1A, NID2, FKBP7, HOXC-AS3, LNCOG, EVA1B, SBF2-AS1, DCBLD2, COL8A1, TMX3, TMEM263, MIR4435-2HG, OR1Q1, NACC1, TMEM200A, MEIS3,
PTK7, MEX3A, LINC00960, CKAP4, TMEM121, CPNE7, FGD1, TENM3, TXNRD1, GDF5, RPGRIP1L, MMP14, TNFRSF10D, MARCHF4, TANC2, LRP1, RCN2, PSPH, TICAM2, SUCLG2-DT, POP1, NME1, ANO4, UTP23, ASCC3,
PPP1R8, ADGRA2, CHML, AXL, GNA12, MPV17, PAMR1, DTD2, EFEMP2, SRR, HOXC6, PDZD11, LINC01465, CENPBD2P, RECQL, FOXC2-AS1, LINC00519, SMURF2, GALNT10, GPBP1L1, MED1, ZMYM4, TMSB10, RRAS2, DSE
